Compound: SB 216763
Species: Homo sapiens
Database: DSigDB
Evidence: PubChem bioassay activity

Targets (26):
- APOBEC3F (apolipoprotein B mRNA editing enzyme catalytic subunit 3F): Potency 2.9093 uM; Potency 14.581 uM; Potency 20.5962 uM
- APOBEC3G (apolipoprotein B mRNA editing enzyme catalytic subunit 3G): Potency 2.0596 uM; Potency 2.9855 uM; Potency 8.1995 uM; Potency 12.9953 uM
- AVPR1A (arginine vasopressin receptor 1A)
- BCL2L1 (BCL2 like 1)
- CRHBP (corticotropin releasing hormone binding protein)
- CRHR2 (corticotropin releasing hormone receptor 2)
- CYP1A2 (cytochrome P450 family 1 subfamily A member 2)
- CYP2C19 (cytochrome P450 family 2 subfamily C member 19): Potency 7.9433 uM
- CYP2C9 (cytochrome P450 family 2 subfamily C member 9): Potency 10.0 uM
- CYP3A4 (cytochrome P450 family 3 subfamily A member 4): Potency 1.9953 uM
- DRD1 (dopamine receptor D1): Potency 14.1254 uM
- GPR183 (G protein-coupled receptor 183)
- GSK3A (glycogen synthase kinase 3 alpha): AC50_uM 0.02 uM
- HCRTR1 (hypocretin receptor 1)
- HTT (huntingtin)
- IDE (insulin degrading enzyme)
- KCNH2 (potassium voltage-gated channel subfamily H member 2): Potency 2.5119 uM
- OXTR (oxytocin receptor)
- PAX8 (paired box 8): AC50_uM 4.61 uM
- PTGER2 (prostaglandin E receptor 2)
- TDP1 (tyrosyl-DNA phosphodiesterase 1): Potency 11.2202 uM; Potency 20.5962 uM
- TNNC1 (troponin C1, slow skeletal and cardiac type)
- TNNI3 (troponin I3, cardiac type)
- TNNT2 (troponin T2, cardiac type)
- TRHR (thyrotropin releasing hormone receptor)
- USP1 (ubiquitin specific peptidase 1): Potency 23.7781 uM
